microRNA set: C5orf42
Species: Homo sapiens
Database: miEAA, NPInter mature

microRNAs (27):
hsa-miR-103a-2-5p, hsa-miR-105-3p, hsa-miR-1226-3p, hsa-miR-1237-3p, hsa-miR-130a-3p, hsa-miR-155-3p, hsa-miR-1914-3p, hsa-miR-2053, hsa-miR-23a-3p, hsa-miR-23b-3p, hsa-miR-23c, hsa-miR-29a-3p, hsa-miR-302a-3p, hsa-miR-3065-3p, hsa-miR-3143, hsa-miR-3146, hsa-miR-3176, hsa-miR-3182, hsa-miR-323a-3p, hsa-miR-330-3p, hsa-miR-33a-3p, hsa-miR-340-3p, hsa-miR-4275, hsa-miR-451a, hsa-miR-466,
hsa-miR-488-3p, hsa-miR-649
